Oral_cancer_cell
Homo sapiens, Enrichr library Jensen TISSUES

Set type: genes or proteins expressed in a tissue or cell type
Resource: http://tissues.jensenlab.org/

Genes (22):
AKT1, ANXA5, ASB6, CASP3, CYCS, DEPDC1B, DNAJB7, HSA-MIR-518C-3P, HSA-MIR-518C-5P, MAP3K3, MAU2, MMP2, MMP9, MTRNR2L4, NDUFB7, ONECUT2, ONECUT3, PARP1, SLC7A8, SOX21-AS1, TECR, TP53
